Organism: Mus musculus
Source: PathWhiz, Enrichment Map gene sets
Note: members projected from human orthologs

Genes (36):
Rack1, Rps27, Rplp2, Rps25, Rpl23, Rplp1, Rps5, Rps11, Rps3, Rps7, Rps19, Rpl11, Rpl18a, Rps14, Rps18, Rpl18, Rpl39, Rps9, Rps16, Rps21, Rpl19, Rps15a, Mars1, Rpl32, Rpl13a,
Rpsa, Rpl37, Rpl24, Rpl26, Rpl22, Rps10, Rps4x, Rpl4, Rps26, Rpl7, Rpl17

Pathway: Protein Synthesis: Methionine
Identifier: PW112933
